# ZBTB9

Organism: Homo sapiens
Source: Enrichr library BioPlex 2017
Set type: proteins that physically interact with the named protein or belong to its complex
Resource: http://bioplex.hms.harvard.edu/

Genes (10):
TTC5 PSME3 NELL2 FOXD4 NACC1 FOXD4L6 ZNF408 TP53INP1 EFEMP1 VWCE
